# TG(16:0/20:1(11Z)/20:4(8Z,11Z,14Z,17Z))

Organism: Homo sapiens
Source: Harmonizome dataset HMDB Metabolites of Enzymes
Set type: metabolite
Association: protein-metabolite associations by manual literature curation
Measurement: association by literature curation

Genes (34):
PNLIP, APOB, LIPF, MOGAT2, SLC27A1, APOA1, CPT2, MTTP, CETP, CPT1A, LIPG, MOGAT3, CPT1B, MGLL, DGAT2, LPL, DGAT1, CD36, LIPC, LIPA, PNPLA3, CEL, PNLIPRP2, PNPLA4, PNLIPRP1,
CES1, MOGAT1, LIPE, APOC3, P4HB, APOA4, APOA5, PLB1, APOE

Link: http://www.hmdb.ca/metabolites/HMDB44160
